# negative regulation of proteasomal ubiquitin-dependent protein catabolic process (GO:0032435)

Organism: Rattus norvegicus
Source: miEAA, GO Annotations indirect mature

microRNAs (1):
rno-miR-290
